microRNA set: T cell differentiation
Species: Mus musculus
Database: miEAA, miRPathDB GO Biological process mature

microRNAs (1):
mmu-miR-3078-5p
